Gene list: OBJECTIVE RESPONSE TO LITHIUM TREATMENT
Species: Homo sapiens
Database: Enrichr library GWAS Catalog 2025
Set type: genes mapped to variants associated with a trait
Resource: https://www.ebi.ac.uk/gwas

Genes (9):
SESTD1, KIR2DL4, METTL2A, EFCAB3, CCDC141, PTS, TCF3, MED13, PLET1
